microRNA set: FAM46C
Species: Homo sapiens
Database: miEAA, NPInter mature

microRNAs (69):
hsa-miR-106a-3p, hsa-miR-106b-3p, hsa-miR-10b-3p, hsa-miR-1208, hsa-miR-1264, hsa-miR-1302, hsa-miR-1305, hsa-miR-130a-3p, hsa-miR-141-3p, hsa-miR-17-3p, hsa-miR-181a-3p, hsa-miR-181b-5p, hsa-miR-181c-3p, hsa-miR-193a-3p, hsa-miR-19a-3p, hsa-miR-19b-1-5p, hsa-miR-200a-3p, hsa-miR-200b-3p, hsa-miR-200c-3p, hsa-miR-20a-3p, hsa-miR-20b-3p, hsa-miR-210-3p, hsa-miR-2113, hsa-miR-23a-3p, hsa-miR-23b-3p,
hsa-miR-296-3p, hsa-miR-29a-3p, hsa-miR-302a-3p, hsa-miR-302b-3p, hsa-miR-302c-3p, hsa-miR-302d-3p, hsa-miR-302e, hsa-miR-30c-1-3p, hsa-miR-3122, hsa-miR-34a-3p, hsa-miR-372-3p, hsa-miR-373-3p, hsa-miR-421, hsa-miR-429, hsa-miR-4298, hsa-miR-449a, hsa-miR-449b-3p, hsa-miR-449c-3p, hsa-miR-452-3p, hsa-miR-4676-3p, hsa-miR-488-3p, hsa-miR-497-3p, hsa-miR-516a-3p, hsa-miR-516b-3p, hsa-miR-519a-3p,
hsa-miR-519b-3p, hsa-miR-519c-3p, hsa-miR-519d-3p, hsa-miR-520a-3p, hsa-miR-520b-3p, hsa-miR-520c-3p, hsa-miR-520d-3p, hsa-miR-520e-3p, hsa-miR-520f-3p, hsa-miR-526b-3p, hsa-miR-548m, hsa-miR-576-3p, hsa-miR-580-3p, hsa-miR-625-3p, hsa-miR-649, hsa-miR-766-3p, hsa-miR-892c-3p, hsa-miR-9-3p, hsa-miR-93-3p
